Bowing of the legs
Homo sapiens, Human Phenotype Ontology gene annotations

A bending or abnormal curvature affecting a long bone of the leg.

Identifier: HP:0002979
Synonyms: Bow legs; Bow-leggedness; Bowed legs; Bowed lower limbs
Parent terms: is a Abnormality of the calf; is a Bowing of the long bones
Child terms with annotated genes: Genu valgum (178); Genu varum (65); Femoral bowing (51); Tibial bowing (43); Fibular bowing (12)

Genes with this phenotype in their diseases (43):
- KDELR2 (KDEL endoplasmic reticulum protein retention receptor 2): osteogenesis imperfecta, type 21 (OMIM:619131, 5/6)
- NF1 (neurofibromin 1): 17q11 microdeletion syndrome (ORPHA:97685, very rare)
- SLC34A1 (solute carrier family 34 member 1): Hereditary hypophosphatemic rickets with hypercalciuria (ORPHA:157215, occasional)
- PHLDB1 (pleckstrin homology like domain family B member 1): osteogenesis imperfecta, type 23 (OMIM:620639, 5/5)
- SP7 (Sp7 transcription factor): osteogenesis imperfecta type 12 (OMIM:613849, 1/1)
- FIBP (FGF1 intracellular binding protein): tall stature-intellectual disability-renal anomalies syndrome (OMIM:617107, occasional)
- CYP3A4 (cytochrome P450 family 3 subfamily A member 4): vitamin D-dependent rickets, type 3 (OMIM:619073)
- PCYT1A (phosphate cytidylyltransferase 1A, choline): Spondylometaphyseal dysplasia-cone-rod dystrophy syndrome (ORPHA:85167, very frequent); spondylometaphyseal dysplasia-cone-rod dystrophy syndrome (OMIM:608940, 4/4)
- MTAP (methylthioadenosine phosphorylase): diaphyseal medullary stenosis-bone malignancy syndrome (OMIM:112250)
- BNIP1 (BCL2 interacting protein 1): spondyloepiphyseal dysplasia, Holling type (OMIM:621345, 1/1)
- FGFR2 (fibroblast growth factor receptor 2): FGFR2-related bent bone dysplasia (ORPHA:313855, occasional)
- CLDN16 (claudin 16): renal hypomagnesemia 3 (OMIM:248250, 1/1)
- MMP9 (matrix metallopeptidase 9): metaphyseal anadysplasia 2 (OMIM:613073, 2/2)
- ACP5 (acid phosphatase 5, tartrate resistant): Spondyloenchondrodysplasia (ORPHA:1855, occasional)
- TBXAS1 (thromboxane A synthase 1): ghosal hematodiaphyseal dysplasia (OMIM:231095, 1/1)
- MMP13 (matrix metallopeptidase 13): metaphyseal chondrodysplasia, Spahr type (OMIM:250400, 1/1)
- CRTAP (cartilage associated protein): osteogenesis imperfecta type 7 (OMIM:610682, 8/8)
- UFSP2 (UFM1 specific peptidase 2): spondyloepimetaphyseal dysplasia, di rocco type (OMIM:617974, 1/1)
- CYP27B1 (cytochrome P450 family 27 subfamily B member 1): vitamin D-dependent rickets, type 1A (OMIM:264700)
- CACHD1 (cache domain containing 1): Davis-Wells syndrome (OMIM:621566, 1/6)
- EHHADH (enoyl-CoA hydratase and 3-hydroxyacyl CoA dehydrogenase): Fanconi renotubular syndrome 3 (OMIM:615605)
- SLC34A3 (solute carrier family 34 member 3): hereditary hypophosphatemic rickets with hypercalciuria (OMIM:241530); Hereditary hypophosphatemic rickets with hypercalciuria (ORPHA:157215, occasional)
- FGF23 (fibroblast growth factor 23): Autosomal dominant hypophosphatemic rickets (ORPHA:89937, frequent)
- CDC45 (cell division cycle 45): Meier-Gorlin syndrome 7 (OMIM:617063, 1/15)
- MATN3 (matrilin 3): spondyloepimetaphyseal dysplasia, matrilin-3 type (OMIM:608728, 4/5); Spondyloepimetaphyseal dysplasia, matrilin-3 type (ORPHA:156728, very frequent)
- FLNA (filamin A): Melnick-Needles syndrome (OMIM:309350, 1/1)
- ARCN1 (archain 1 coat protein complex I subunit delta): short stature, rhizomelic, with microcephaly, micrognathia, and developmental delay (OMIM:617164, 1/4)
- VDR (vitamin D receptor): vitamin D-dependent rickets, type 2A (OMIM:277440)
- CYP2R1 (cytochrome P450 family 2 subfamily R member 1): vitamin D hydroxylation-deficient rickets, type 1B (OMIM:600081)
- DDRGK1 (DDRGK domain containing 1): Spondyloepimetaphyseal dysplasia, Shohat type (ORPHA:93352, occasional)
- DDR2 (discoidin domain receptor tyrosine kinase 2): spondyloepimetaphyseal dysplasia-short limb-abnormal calcification syndrome (OMIM:271665, 9/22)
- COL10A1 (collagen type X alpha 1 chain): Metaphyseal chondrodysplasia, Schmid type (ORPHA:174, occasional)
- TRIP11 (thyroid hormone receptor interactor 11): achondrogenesis type IA (OMIM:200600, 1/1)
- CLCN5 (Cl-/H+ antiporter 5): X-linked recessive hypophosphatemic rickets (OMIM:300554); Dent disease type 1 (OMIM:300009)
- HSPG2 (heparan sulfate proteoglycan 2): Schwartz-Jampel syndrome type 1 (OMIM:255800, 5/21); Dyssegmental dysplasia, Silverman-Handmaker type (ORPHA:1865, frequent)
- RFC4 (replication factor C subunit 4): Morimoto-Ryu-Malicdan neuromuscular syndrome (OMIM:621010, 1/1)
- PAPSS2 (3'-phosphoadenosine 5'-phosphosulfate synthase 2): spondyloepimetaphyseal dysplasia, PAPSS2 type (OMIM:612847)
- COL1A1 (collagen type I alpha 1 chain): Caffey disease (OMIM:114000)
- PHEX (phosphate regulating endopeptidase X-linked): X-linked hypophosphatemia (ORPHA:89936, frequent); X-linked dominant hypophosphatemic rickets (OMIM:307800, 1/1)
- ALPL (alkaline phosphatase, biomineralization associated): infantile hypophosphatasia (OMIM:241500); childhood hypophosphatasia (OMIM:241510)
- FGFR3 (fibroblast growth factor receptor 3): achondroplasia (OMIM:100800, 1/1); Achondroplasia (ORPHA:15, very frequent)
- SERPINF1 (serpin family F member 1): osteogenesis imperfecta type 6 (OMIM:613982, 4/4)
- MBTPS2 (membrane bound transcription factor peptidase, site 2): osteogenesis imperfecta, type 19 (OMIM:301014, 8/8)

Further genes annotated to more specific terms (226):
CSGALNACT1, MPZ, LAMA5, TUBB3, SOX9, SLC26A2, GUSB, PUS3, FDXR, MEGF8, HERC2, ATP7A, TPM2, ZEB2, VPS13B, TBC1D7, RMP64, EIF4H, P4HTM, COMP, GLB1, NEK9, TGDS, METTL27, COL9A1,
RPL13, SNORD115-1, WNT7A, COL2A1, PMP22, RTL1, LBR, BUD23, RPGRIP1L, H3-3B, HPGD, TRPV6, HS6ST1, CENPT, DYNC2H1, COG5, BHLHA9, ARSK, TMEM38B, B3GAT3, STX1A, RAD21, PRKG2, DNAJC30, SERPINH1,
CCN6, GORAB, ENPP1, LMOD3, TRPV4, IHH, PDGFRB, COL9A2, UNC13A, TONSL, CLIP2, POLR1A, SKI, LRP5, BRAF, ZBTB20, PCNT, IDH1, SPART, RUNX2, RBM8A, TNFRSF11A, SETBP1, EFL1, KRAS,
KAT6A, MCTP2, FKBP6, BCOR, IFIH1, IDUA, RFC2, TBL2, GTF2IRD1, LIFR, FN1, PEPD, DYNC2LI1, SPTBN1, DYNC2I1, CBS, DMP1, HEATR3, ORC1, DYM, FLNB, RECQL4, CANT1, COL11A1, CYP19A1,
CILK1, SLC10A7, MAP2K2, CAMK2A, CCN2, MKRN3-AS1, ADNP, P3H1, BGN, KIF22, VPS37D, POLRMT, KIF7, GAN, PDE4D, GALNS, ZPR1, LTBP1, EVC, MEG3, POR, PRKACB, TFE3, NPAP1, GTF2I,
HBB, IARS2, MTX2, MKRN3, NCF1, CTNS, ANAPC1, POLR3A, BAZ1B, GDF5, EXT1, DLK1, PRKACA, EIF2AK3, CPLANE1, BRF1, COL9A3, LIMK1, ZNF699, NSD1, CHST3, ACAN, BPNT2, PWRN1, RMRP,
PWAR1, SF3B2, SRSF1, NEK8, XYLT1, NEB, SNHG14, GTF2IRD2, COL1A2, SCARF2, CTC1, TNFRSF11B, EXT2, LONP1, IFT57, TGFB1, CBFB, SMOC1, PTH1R, RSPRY1, RAB23, NKX3-2, RAB33B, ATRX, NAA60,
GNPTG, CLCN7, BMP1, PSMD12, IDH2, RNU6ATAC, EVC2, SFRP4, IFT172, SGMS2, WDR62, MED16, TCTN3, ELN, TRPS1, TENT5A, MAGEL2, ACTA1, UGP2, FBN1, KLHL41, MAN2B1, KDM2B, CTCF, CCDC47,
CLTCL1, RNU4ATAC, CFL2, HS2ST1, TMEM270, PLOD2, SLCO2A1, IPO8, KDM6B, ARSB, MAP2K1, SHOX, GLI1, SLC13A1, SATB2, NDUFAF6, TNFSF11, B3GALT6, NOTCH2, PRKAR1A, ORC6, SNORD116-1, PLAAT3, TTI1, COL11A2,
OCRL
